hermaphrodite
Caenorhabditis elegans, WormEnrichr library Anatomy AutoRIF Predicted zscore

Set type: genes predicted for the term from their co-expression with genes already linked to it

Genes (200):
acy-1, aex-3, afd-1, agr-1, anoh-2, apa-2, arrd-4, B0198.3, bam-2, bug-1, C02B10.3, C05E11.3, C06B8.7, C29H12.6, C33D9.5, C35E7.4, cam-1, cbp-1, cdka-1, ceh-48, ceh-6, cest-19, cfi-1, chd-7, che-12,
che-3, ckk-1, cls-3, cmk-1, cnt-2, coh-1, cpna-5, crb-1, ctbp-1, daf-1, daf-19, daf-3, daf-5, ddr-1, ddr-2, dep-1, dgk-1, dgk-3, dgn-1, DH11.5, din-1, dip-2, dlg-1, dpy-21, dsh-1,
ebax-1, efn-4, egl-2, egl-27, egl-30, F07A5.4, F07C6.4, F10E7.9, F25F8.1, F26F12.3, F28E10.1, F33G12.6, F38B6.6, F46H5.4, F47G4.4, F54C8.6, F54E4.3, F57A8.1, fmi-1, fmil-1, frm-3, gei-8, glc-3, gogo-1, gpa-7,
gpb-1, grdn-1, grk-1, H10E21.5, hlb-1, hmr-1, hst-3.2, inx-1, jac-1, jip-1, jmjd-3.1, jnk-1, K05F1.6, K09F5.6, K10C3.4, kal-1, kvs-2, lad-2, ldb-1, let-526, lgc-39, lin-17, lin-59, lrch-1, lron-11,
M02E1.1, M03C11.1, mab-20, madd-2, madd-4, magi-1, mapk-15, marc-5, max-1, mfsd-6, mig-10, mig-38, mig-39, miz-1, mpz-1, myrf-2, nca-2, ncam-1, ncx-3, nlr-1, nrx-1, nsy-1, olrn-1, pac-1, pag-3,
pitp-1, plx-2, pqn-41, pqn-80, ptp-1, ptp-3, ptrg-1, qui-1, R04E5.8, rbf-1, rgs-1, rgs-6, rig-1, rpi-2, rpm-1, sad-1, sax-3, sax-7, scd-1, set-16, set-19, sipa-1, slo-1, sma-9, sol-1,
spc-1, sup-37, syd-1, syd-2, syd-9, syg-1, syg-2, T04C9.1, T28D6.4, tbc-8, ten-1, toe-4, tol-1, ttx-1, twk-2, unc-10, unc-103, unc-16, unc-18, unc-2, unc-26, unc-33, unc-41, unc-44, unc-5,
unc-53, unc-70, unc-73, unc-79, unc-80, unc-86, vab-1, vab-15, vab-3, W03G11.4, W06H8.6, wdfy-3, Y39G10AR.11, Y43F8C.3, Y54G2A.26, Y64G10A.7, Y67D8C.9, Y73F8A.5, zag-1, zfh-2, zfp-1, ZK1307.7, ZK265.7, ZK287.1, zoo-1
